# inositol 1-phosphate

Organism: Homo sapiens
Source: DSigDB
Evidence: text mining of abstracts

Genes named with it (24):
- ACP2 (acid phosphatase 2, lysosomal): PMID 24531140, 20005226, 20664004, 22306780, 23045642, 21036227
- ADCY8 (adenylate cyclase 8): PMID 22025619, 21964403, 20215560, 19782748, 19782748
- AGT (angiotensinogen): PMID 19896468, 21123673, 23563275, 21824992, 20668453
- ATP1A3 (ATPase Na+/K+ transporting subunit alpha 3): PMID 20213122, 21127146, 24632208, 22718630, 21864674
- AURKB (aurora kinase B): PMID 24165122, 21486279, 21766206, 21220345, 20180987, 23583195
- CASR (calcium sensing receptor): PMID 24531140, 20631026, 20631026, 21766206, 20383739
- CYSLTR2 (cysteinyl leukotriene receptor 2): PMID 23184947, 23355876, 19855098, 21645528, 22371491, 22554804
- EPHB2 (EPH receptor B2): PMID 20211724, 22306780, 24576550, 23583195, 20644995
- GRM1 (glutamate metabotropic receptor 1): PMID 22448230, 22448230, 22448230, 20053912, 20180987, 20180987
- GRM5 (glutamate metabotropic receptor 5): PMID 21321061, 20053912, 20180987, 23406666, 20644995
- HTR4 (5-hydroxytryptamine receptor 4): PMID 24174497, 23806035, 24142203, 24142203, 24488404
- IKBKG (inhibitor of nuclear factor kappa B kinase regulatory subunit gamma): PMID 21123673, 25068582, 23806035, 23347011, 23589925
- IPMK (inositol polyphosphate multikinase): PMID 21035494, 21284988, 22503973, 22896696, 23550211, 22940627
- IPPK (inositol-pentakisphosphate 2-kinase): PMID 23884422, 22362712, 22362712, 24165122, 24165122
- ISYNA1 (inositol-3-phosphate synthase 1): PMID 21841945, 20213122, 20689743, 24350823, 24377418
- KISS1 (KiSS-1 metastasis suppressor): PMID 21036227, 22349353, 20237166, 20237166, 21880801, 21880801
- KISS1R (KISS1 receptor): PMID 20460252, 21036227, 22349353, 20237166, 21880801
- MAPK3 (mitogen-activated protein kinase 3): PMID 24531140, 21378163, 21156802, 21036227, 23692283, 20180987
- NONO (non-POU domain containing octamer binding): PMID 22079339, 21378163, 24206104, 23744436, 20920503, 23692283
- PRDX2 (peroxiredoxin 2): PMID 22025619, 22003054, 20018811, 24049061, 22896696, 20504279
- PTK2B (protein tyrosine kinase 2 beta): PMID 22121510, 21220345, 20180987, 20180987, 21503961
- SIL1 (SIL1 nucleotide exchange factor): PMID 22569788, 22595961, 23936060, 22679506, 22679506, 22679506
- SLC25A20 (solute carrier family 25 member 20): PMID 20946699, 22790939, 22928859, 20725142, 24724493, 20180987
- TACR2 (tachykinin receptor 2): PMID 20383137, 23563316, 21283701, 22371259, 24989932, 20846293
